# Breast_Roepman09_13genes

Organism: Homo sapiens
Source: GeneSigDB
Tissue: Breast
Study organism: Human
Platform: Agilent_HumanGenome
Source paper: PMID 19674463, Table21

Table 1. Genes used for building a tumour cell percentage associated profile.

Genes (7):
SNAP29 PRR13 ANAPC7 HEATR3 TPM3 CNPY3 OGT
